Organism: Gallus gallus
Source: Gene Ontology annotations
Aspect: biological process
Evidence codes: IMP mutant phenotype

Genes annotated directly (1):
- FN1 (fibronectin 1): involved in, IMP (occurs in mesoderm; occurs in endoderm) PMID:3417041

GO term: cell migration involved in heart formation
The orderly movement of a cell from one site to another that contribute to the formation of the heart. The initial heart structure is made up of mesoderm-derived heart progenitor cells and neural crest-derived cells.
Identifier: GO:0060974
Parent terms: is a cell migration involved in heart development; part of heart formation
